Mitochondrial LC-Fatty Acid Beta-Oxidation(Homo sapiens)
Homo sapiens, Harmonizome dataset WikiPathways Pathways

Link: http://www.wikipathways.org/instance/WP368_r79271
Set type: pathway

Genes (16):
ACADL, ACADM, ACADS, ACADVL, ACSL1, ACSL3, ACSL4, CPT1A, CPT2, ECI1, EHHADH, HADH, HADHA, PECR, SCP2, SLC25A20
